Organism: Xenopus tropicalis
Source: Alliance of Genome Resources disease annotations
Evidence codes: IEA electronic annotation

Associated genes (2):
- kit (KIT proto-oncogene receptor tyrosine kinase): marker via orthology, IEA based on KIT (Hsa)
- cdkn2b (cyclin-dependent kinase inhibitor 2B): marker via orthology, IEA based on CDKN2A (Hsa)

Disease: uterine carcinosarcoma
A uterine body mixed cancer that has material basis in both endometrial carcinoma and sarcoma.
Identifier: DOID:6171
Synonyms: Carcinosarcoma of uterus; malignant mixed mesodermal (Mullerian) tumor; malignant mixed Mullerian tumor; Malignant mixed Mullerian tumour of uterus; mixed mesodermal (Mullerian) tumor; mixed mullerian sarcoma of uterus
Parent terms: is a uterine body mixed cancer; is a carcinosarcoma
